DG(20:4n3/0:0/22:6n3)
Homo sapiens, Harmonizome dataset HMDB Metabolites of Enzymes

Link: http://www.hmdb.ca/metabolites/HMDB56380
Set type: metabolite
Association: protein-metabolite associations by manual literature curation
Measurement: association by literature curation

Genes (108):
AGK AKAP13 ARAF ARHGAP29 ARHGAP45 ARHGEF2 ARHGEF28 AWAT1 AWAT2 BRAF CDC42BPA CDC42BPB CDC42BPG CDIPT CDS1 CDS2 CEL CHPT1 CIT DAGLA DAGLB DEF8 DGAT1 DGAT2 DGAT2L6
DGKA DGKB DGKD DGKE DGKG DGKH DGKI DGKK DGKQ GAL3ST1 GMIP KSR1 KSR2 LIPC LIPE LIPF LIPG LPL MOGAT1 MOGAT2 MOGAT3 MYO9B PCYT1A PGS1 PITPNM1
PLCB1 PLCB2 PLCB3 PLCB4 PLCD1 PLCD3 PLCD4 PLCE1 PLCG1 PLCG2 PLCH1 PLCH2 PLCZ1 PLEKHM1 PLEKHM3 PLPP1 PLPP2 PLPP3 PNLIP PNLIPRP1 PNLIPRP2 PNLIPRP3 PNPLA2 PNPLA3 PNPLA4
PRKCA PRKCB PRKCD PRKCE PRKCG PRKCH PRKCI PRKCQ PRKCZ PRKD1 PRKD2 PRKD3 RAF1 RAPGEF2 RASGRP1 RASGRP2 RASGRP4 RASSF1 ROCK1 ROCK2 SGMS1 SGMS2 SLC27A1 STAC3 TNS2
TRPC3 TRPC6 TRPC7 UNC13A UNC13B UNC13C VAV2 VAV3
